Congenital diaphragmatic hernia
Homo sapiens, Enrichr library Rare Diseases GeneRIF ARCHS4 Predictions

Set type: genes associated with a disease
Resource: https://www.ncbi.nlm.nih.gov/gene/about-generif

Genes (200):
CYBRD1, CALD1, GNG12, IL6ST, ARHGEF17, LRRC32, ADGRA2, COL5A2, IL1R1, SYNPO, CLMP, TANC1, DCHS1, LAMB1, ANO6, SAMD4A, TJP1, MRC2, NID1, CHPF, CAVIN1, FKBP10, CKAP4, DKK3, NOMO1,
FERMT2, C1R, CLIC4, PXDC1, SKI, PXDN, AFAP1, MACF1, TRAM2, TPM4, EHD2, EXOC6B, KIF13A, NFIC, COL6A1, SELENON, HSPG2, SLIT3, JCAD, MYL9, SH3D19, SERPINH1, ANGPTL2, SEC23A, BMP1,
TEAD1, CREB3L2, PTPN21, SETD7, COL6A3, CHST3, LAMA4, TSPAN9, EPAS1, ATP2B4, RAB11FIP5, LAMA2, WDFY3, MTCL2, ATRN, SH3PXD2A, APLP2, COL4A2, MEGF8, SLC39A14, ITGB5, DOCK6, LAMC1, TNS2, FZD4,
COL16A1, EVC, EFEMP2, PALM2AKAP2, NFE2L1, SH3PXD2B, ZC3H7B, MMP14, FNDC3B, PLOD1, COL3A1, MMP2, SPTBN1, MGAT5, ADD1, FSTL1, COL5A1, PTK7, BMPR2, ADAMTS1, MXRA7, AMOTL1, TBX3, NID2, HTRA1,
DAB2, H6PD, TAOK2, SPARC, SLC12A4, TRIO, TTYH3, DST, BCL2L2, CRIM1, PLXND1, LTBP2, COL1A2, FN1, COL18A1, ARHGAP31, ARHGAP35, ITGB1, SIK2, PALLD, HEG1, PTPRM, MPRIP, A2M, LTBP1,
ARHGEF11, LAMB2, CCDC80, EPB41L2, ATN1, ARHGEF12, TMEM63B, OSMR, RRBP1, DAG1, EXT1, TGFBR2, GASK1B, PDGFRB, DLC1, MXRA8, SPTAN1, ADAMTS2, CDC42BPB, BCAR1, ADAM9, KIF1C, DOCK1, TGFBR3, AFF4,
YAP1, TNS3, COL12A1, HIPK2, EMILIN1, ADCY6, FKBP9, LRP1, KANK2, DDR2, CNOT12, SNX33, PTPRK, PHLDB1, TIMP2, PARVA, SH3BP4, ATP2A2, ITGAV, TNS1, NDST1, KIRREL1, BPNT2, MAP4, MYO1C,
PLOD2, LTBP3, ZCCHC24, ZBTB47, NFIX, APP, CTNND1, ECE1, CDH11, RPS6KA2, GPC1, SASH1, CTIF, PRRX1, C1S, UBE2H, DAB2IP, COL6A2, SORBS3, NCKAP1, SCARB2, HDLBP, FILIP1L, ABL1, CTNNA1
